# BCOR

Organism: Homo sapiens
Source: miEAA, NPInter mature

microRNAs (85):
- hsa-miR-1323
- hsa-miR-3123
- hsa-miR-519e-3p
- hsa-miR-1279
- hsa-miR-10b-3p
- hsa-miR-466
- hsa-miR-1287-5p
- hsa-miR-338-3p
- hsa-miR-383-5p
- hsa-miR-30a-3p
- hsa-miR-3132
- hsa-miR-570-3p
- hsa-miR-548b-3p
- hsa-miR-548i
- hsa-miR-3148
- hsa-miR-548a-5p
- hsa-miR-328-3p
- hsa-miR-624-3p
- hsa-miR-1283
- hsa-miR-376c-3p
- hsa-miR-181b-5p
- hsa-miR-205-3p
- hsa-miR-877-3p
- hsa-miR-548h-5p
- hsa-miR-140-3p
- hsa-miR-421
- hsa-miR-615-3p
- hsa-miR-3145-3p
- hsa-miR-524-3p
- hsa-miR-198
- hsa-miR-362-3p
- hsa-miR-4297
- hsa-miR-4262
- hsa-miR-567
- hsa-miR-181c-3p
- hsa-miR-142-3p
- hsa-miR-876-3p
- hsa-miR-1225-3p
- hsa-miR-16-1-3p
- hsa-miR-30b-3p
- hsa-miR-33b-3p
- hsa-miR-3167
- hsa-miR-30c-1-3p
- hsa-miR-181a-3p
- hsa-miR-545-3p
- hsa-miR-559
- hsa-miR-329-3p
- hsa-miR-30d-3p
- hsa-miR-556-3p
- hsa-miR-590-3p
- hsa-miR-335-3p
- hsa-miR-371a-3p
- hsa-miR-548o-3p
- hsa-miR-450b-3p
- hsa-miR-520h
- hsa-miR-600
- hsa-miR-4328
- hsa-miR-125b-5p
- hsa-miR-607
- hsa-miR-561-3p
- hsa-miR-195-3p
- hsa-miR-505-3p
- hsa-miR-2115-3p
- hsa-miR-377-3p
- hsa-miR-656-3p
- hsa-miR-603
- hsa-miR-150-3p
- hsa-miR-3152-3p
- hsa-miR-4282
- hsa-miR-340-3p
- hsa-miR-1305
- hsa-miR-498-5p
- hsa-miR-515-3p
- hsa-miR-346
- hsa-miR-493-3p
- hsa-miR-520g-3p
- hsa-miR-223-3p
- hsa-miR-30e-3p
- hsa-miR-513a-3p
- hsa-miR-494-3p
- hsa-miR-16-2-3p
- hsa-miR-181d-5p
- hsa-miR-32-3p
- hsa-miR-33a-3p
- hsa-miR-1243
